Relations of Homo sapiens ATP8B4 in MSigDB transcription factor motif sets, through Pathway Commons

ATP8B4 has its expression controlled by ELK1; TLX2.